# Epithelium Development (GO:0060429)

Organism: Homo sapiens
Source: Enrichr library GO Biological Process 2026
Set type: genes annotated to a Gene Ontology biological process
Resource: http://www.geneontology.org/

Genes (163):
HNRNPH3, KRT31, KRT17, BMP2, WNT7B, KRT37, HAND1, SMO, CLDN19, FUZ, KRT28, CBR1, DACT1, FAT4, FGFR2, SOX9, CTSB, KRIT1, SNAI2, RHCG, PCNA, WT1, SULT1B1, GSTK1, LHX1,
MEOX1, TBX1, SOX8, AKR1C1, KRT33B, VEGFA, UPK3A, KRT12, TGFB1, VIL1, KRT39, KRT3, OSR1, GREB1, DLL1, NKX2-6, KRT9, TAGLN2, PTER, WNT2, GATA6, UPK2, PTCH1, ERRFI1, KRT25,
NDRG4, HES5, SPINK5, TBC1D32, KRT15, TBX2, PIH1D1, TOLLIP, TPP1, INTU, PAX2, GSTA1, KRT23, SOX17, MFSD2A, KRT6A, KRT14, SOX18, FN3K, ACADVL, CES1, CDHR2, ZNF358, FGF10, GRHL2,
DLX3, KRT33A, KRT8, LOC100653049, KRT13, WDPCP, MANSC4, DVL1, TGFB2, PKD2, DHRS9, STIL, UPK1A, BDH2, LGALS3, VCL, KDR, DAG1, TRIM71, KRT35, PPP2R3A, PKD1, KRT27, LOXL3, CD34,
DMBT1, KRT26, SIX1, GREB1L, GSTA2, KRT20, PROX1, EHF, APELA, TST, PPARG, UPK1B, DNPH1, SALL1, SOX10, FOXJ1, CPT1A, TIMELESS, STAT1, CFAP100, KRT38, VDAC1, TAGLN, RCN3, KRT16,
KRT36, KRT10, ACTL8, CLDN3, IFT122, ALDOC, RIPK4, IHH, KRT4, MEOX2, PDCD10, CASP6, AKR1C2, WNT3, JAK2, TCF21, WNT4, TBX5, MTHFD1, CNN3, NHERF1, KRT19, KRT24, PAX8, DCHS2,
ANXA7, PGK1, ANXA4, NKX2-5, KRT40, KRT34, ALDH1A2, KANK2, CDK1, CCM2, SHH, SPINT1, KRT32
